Organism: Mus musculus
Source: MSigDB 2026.2.Mm, GO biological process

Members (11):
Abr, Bcr, Ccl21a, Ccl21b, Ccl25, Ccl28, Cxcl12, Il27ra, Plcb1, Ptger4, Sell

Set: GOBP_NEGATIVE_REGULATION_OF_CELLULAR_EXTRAVASATION
negative regulation of cellular extravasation
Exact source: GO:0002692
